Organism: Homo sapiens
Source: miEAA, miRWalk GO mature

microRNAs (7):
hsa-miR-10a-5p, hsa-miR-141-3p, hsa-miR-21-5p, hsa-miR-26b-5p, hsa-miR-29a-3p, hsa-miR-335-5p, hsa-miR-375-3p

microRNA set: GO0022601 menstrual cycle phase
